vesicoureteral reflux
Homo sapiens, DISEASES (Jensen lab), experiments channel; confidence from 1 to 5

A ureteral disease characterized by backward flow of urine from the urinary bladder into the ureter.

Identifier: DOID:9620
Synonyms: vesico-ureteral reflux; vesicoureteral reflux 1; VUR; VUR1
Parent terms: is a ureteral disease; is a bladder disease

Genes annotated directly (2):
- PRKN (parkin RBR E3 ubiquitin protein ligase): confidence 1, TIGA
- AGPAT4 (1-acylglycerol-3-phosphate O-acyltransferase 4): confidence 1, TIGA
